TGIF1 (TGFB induced factor homeobox 1)
Homo sapiens, ChEA3 tissue library, other lower GI

Content: genes co-expressed with the factor in samples of this tissue

Co-expressed genes (300):
ARG2 LIMS3 TTC9 LIMS4 JPT2 CD9 SLC34A2 CLDN10 HOXB6 C11orf52 SCNN1A NECTIN4 TPD52L1 MGST1 HRH1 FAAH2 ARL4C RORC SEC11C ILDR1 CYB561 DNAJC15 MUC1 S100A11 EEF1E1
ORMDL2 PLCB4 UCP2 TMEM101 PRAME ANKRD37 LEFTY1 EYA2 SLPI WDR91 APOL2 RIPK2 LARGE2 PAPSS1 BACE2 ISG20 DCAF6 RNF144B DLX6 ZNF321P ELAPOR1 IL20RA DLGAP1 BNIP3 TM4SF1
DEPP1 AGPAT5 TSTD1 SH2D4A ATP6V1H ANXA1 PRSS16 AKAP14 SLC30A2 NMRK1 PRR34 HOXB5 GRB7 CYB5R1 HABP2 ICA1 AC104532.2 TCN1 SRD5A3 SFTA2 ASRGL1 ATP6V1C2 PIR DUSP4 BASP1P1
DCDC2 RHEX RAB11A SFN GPT2 HOXB8 VTCN1 SYTL3 CNFN UPK1B CWH43 PSAT1 CYB5B TMEM154 PLPP2 RGL3 RNF183 ADK BSPRY SLC16A3 GMPR CYREN FAM149A APOL1 NAPSB
RNASET2 VAMP8 C6orf141 PRKX ARSG DEFB1 MT1F TMPRSS13 CACYBP TACSTD2 C2CD4B ABCG1 FOXA2 MGST2 SLC15A4 ATOH8 B3GALT4 GMNN MTF1 ARPC3 ZMYND8 NOSTRIN AVIL TLR5 SIX4
SDC4 DUSP2 TMEM50A LRRC8E RHPN2 SKAP1 ATP6V0E1 ELOVL1 TRIM27 SCGB2A2 ACOT4 CECR2 HOXB7 ZDHHC12 OSER1 MT1M SLC25A35 IFT172 LRG1 PREPL NEK11 HOMER2 ARPC5L IDO1 STX19
EXPH5 SMIM22 CAPG ST20 ALDH6A1 CIMIP1 FBXL16 PHAF1 DLX5 ANKRD66 AC108938.5 MT1L GTF3C6 SPSB2 DMKN CST4 GSTA3 FAIM AP1M2 NWD1 WWC1 ZNF528 GDF15 TEC BABAM2
NQO1 GSTO2 HIP1 C12orf75 PDIA5 TCIM HNF1B ANXA2 FAM177A1 ACP3 PAEP RP4-613B23.5 GPRC5C HMGB3 PYGL ZC3HAV1 TMEM92 SLC60A1 MT1G C18orf32 ZSCAN31 GJB1 NOL3 CASTOR3P HGD
MANSC1 ACOX3 IER3 WFDC2 CNOT11 HNMT B4GALNT3 TMEM165 DYNLT1 EML2 TWF2 ATP6V1G1 GINS3 TALDO1 PDZK1IP1 PAX8 CKMT2 TMED3 MAGIX RABIF KCNC3 RPF2 RPIA C2CD4A DRC9
PROSER2 DBNDD1 ABRACL ACSM3 DNAJB1 PHYHIPL C5orf46 CFAP141 KAAG1 CITED4 EZH1 ARID5B HAP1 CHIA ACP6 PLPP5 SAT1 CRYM DYNC1I1 KRT7 HEY1 CCDC77 HES1 SLC25A29 STYXL1
RP3-454G6.2 JHY TSPAN1 PSME3IP1 GPAT4 PLAAT3 IFI27 GABRP TEKT4 CD55 APOO P4HA1 CDYL PRXL2A DDX52 RGS6 S100A1 RBBP8 PITPNM3 C19orf33 CFAP95 SVIP AIMP1 DYNLRB2 MPC1
DNAH10 STAU2 GLIS3 RAPGEF3 SLC6A6 CIMAP3 H2AC19 OCIAD2 DYDC2 PHYHD1 SNX11 RP11-435F17.3 CLEC4E CRIP2 BEX5 PCBD1 DCTPP1 KCTD1 PIERCE1 STX18 UBE2H CASTOR1 LTO1P1 SPMIP6 MTFP1
